Organism: Homo sapiens
Source: ChIP-Atlas target genes
Method: ChIP-seq peaks within 1 kb of the transcription start site, averaged over public experiments; at most 1,000 genes are listed

Genes ranked by mean peak score (1000):
NPAS4, XKR7, IQSEC3, HTR5A, INSM2, RAB37, GLRA1, CPLX2, L1CAM, CHGB, CELSR3, BARHL1, SCRT1, RANBP3, NTSR2, SNAP25, MTRNR2L2, EPHA10, SCRT2, ENOSF1, UNC80, MAPK8IP2, HES3, GCFC2, CHRNB2,
DNAJC6, MTRNR2L8, CDIP1, LHFPL5, SST, KCNK12, CCDC92B, H4C12, OGDHL, GDAP1L1, ZSCAN30, PTPRS, NPPB, MMP24, VGF, EXD1, CHP1, MARCHF4, KDM3A, SP5, DTD2, SLC7A6OS, PRMT7, LEMD3, PTPRN,
SLC12A5, SRRM3, PCNA, HEMK2, AATF, PMS2, AIMP2, ODC1, SCGN, HPCA, GRM1, RFC1, ANK1, ACTL6B, EPM2A, EVI5, GRIA2, RMND5A, KLF11, STMN3, H4C11, ABCC6, HMGA1, ENO1, PGBD5,
EIF4A3, CMTR2, CYB5R4, CHGA, RBM28, KATNA1, GTF3A, SEZ6, POLE4, HBQ1, SLC39A3, CCDC88C, UBE2Q1, USP14, TRIM44, CHRM4, TIGD1, EIF4E2, CRH, BRMS1L, VWC2L, ATIC, MRPL3, PTDSS1, MTERF3,
SVOP, HDAC2, UTP11, KCNH6, HECTD1, TENT4A, USPL1, HMGB1, AGPS, RNF130, E2F6, VRK2, AMER3, NBPF1, IKZF3, STX16, PET117, KAT14, MFF, FAM227B, DTWD1, RBM18, MRRF, SLC25A10, SEH1L,
SPTSSA, OPRM1, RPL31, PIK3R3, PMVK, DIABLO, PTP4A2, SAYSD1, BICDL1, TMEM106B, STK25, AKAIN1, SRSF6, SCFD1, REX1BD, WDR36, CCDC88A, TMEM181, SPOP, RMDN2, PDE1C, ANKRD36, CEP295, CACYBP, DHRS4L2,
PHF1, LUC7L, DHDDS, ZNF219, NDUFAF5, ESF1, PRKDC, MCM4, EBAG9, MIPOL1, CLVS1, GOPC, ZNF337, MED31, C17orf100, DYNLT2, ERMARD, NOC3L, TSEN54, CASKIN2, TRIM67, ZCCHC7, WDR35, ACBD6, MIA2,
HES6, ARFGAP3, CNPY3, HS3ST2, RRP1B, HSF2BP, TPH2, ATP5F1E, CCNL1, TOB1, ANAPC11, ALYREF, PUM2, ACSL3, TSEN15, CDCA7, RSPH3, RANBP2, C14orf119, ACIN1, GPR158, LTV1, ANKRD36C, ZFYVE27, NSFL1C,
SCAMP5, WTAP, SOD2, TUBGCP3, ASAP1, PSMD12, PDE4C, ANKAR, ZFR, PGRMC2, TINF2, XKR9, STXBP6, SLC25A21, LACTB2, TMX3, CCDC102B, SNRPB2, SLC35F5, FUS, ARL6IP1, LMCD1, SNX5, MGME1, LRRC59,
AP3B2, EBPL, WASHC1, HDAC4, TMEM186, PMM2, USP37, CNOT9, SEZ6L2, GPCPD1, ASPHD1, ZNF783, WASHC4, SYNDIG1L, HSPE1-MOB4, HSPE1, HSPD1, CPNE4, NCOA5, RABGGTA, COPS6, URGCP, UBE2D4, PGD, NET1,
NAA20, ATP6V1B2, CPQ, GPR6, TOMM5, LRP2BP, H4C3, ANKRD37, ZNF644, NOP14, GRK4, SYP, RPIA, DDX1, TMEM169, PECR, CCN2, THNSL1, HEATR5A, CERS6, NFAT5, CFDP1, EIF2S2, TM9SF1, NRL,
ZNF292, PCK2, PSMA1, PDE3B, GPR78, FANCL, ZSWIM7, TTC19, MLH3, SRSF2, MFSD11, NPM1, CDC27, SCAPER, NSUN5, MARCHF7, LCLAT1, GGA2, ARL5A, PHF3, NMS, NFKBIA, BCL7B, SCG3, CALM2,
SEC23A, NT5DC2, WDSUB1, TCAIM, SLC7A5, NT5DC1, FERMT1, SRP54, RYBP, RDH14, ITPRID2, EFCAB13, TMEM18, MARCHF11, HAPSTR1, PSMD3, PAQR4, TMEM242, GRM2, RGPD2, RGPD1, CEP68, STARD4, PCYOX1, THUMPD2,
EPHX2, CCNC, TMEM268, DCAF11, ATRN, MAPK8, NR1D1, MTRNR2L9, GDI2, VAPB, KIAA1958, HSDL2-AS1, NABP1, GDAP1, DCP1B, MTF2, ZBTB35, COMMD1, CCT4, PAQR7, H4C15, H4C14, ZC3H6, PTGES3, NDUFC2-KCTD14,
NDUFC2, NANP, MARCHF8, FAM163B, NFKBIZ, ATG10, PYGB, LIMS1, PGCKA1, HLCS, DNAJC11, MMAA, SNRPB, MC1R, SLBP, MCUR1, MAT2A, EAPP, ACYP2, PPP1CB, PMS1, PHYHIPL, ORMDL1, C10orf88, TRPM7,
SNRPD1, ZFP1, TOMM34, MPHOSPH10, MCEE, CTNNB1, ZNF248, RAB4A, OSBPL8, DNAH14, CNTRL, C5, PCNX4, KLHL9, COPS7A, ACAD9, PSMF1, RPL37A, MTRNR2L10, MOB4, CKLF-CMTM1, CKLF, RBL1, PLD6, DPY19L4,
RIMOC1, ZNF473, VRK3, LRRC37A3, IVNS1ABP, SOD1, NSG2, AIP, AHI1, ZNF280D, TTPAL, MTHFD2, SAR1B, PLEKHM3, TOP1, CLN5, XRN2, NEURL2, CTSA, RSL1D1, SLC25A36, NME6, WRNIP1, PFN2, CCT2,
ZNF451, NOL7, METTL9, CRLS1, TRIM8, RNF227, HHIPL1, CCDC85C, PDP2, SRPK1, LAMTOR5, GOT2, NHLRC1, MTX2, SUMF2, C15orf61, GEMIN2, ARL2BP, WDR43, SLC44A1, MRTFB, LDHA, ROMO1, NFS1, PELI1,
APOB, USP4, TMEM179, PNPT1, NME1-NME2, NME1, THOC3, TUBA1B, MTHFD1L, SLC3A2, RIOK2, RAD50, KRI1, CPNE9, RNF146, RALY, FAM177A1, PSME3, CASC3, UBE2D3, DHX40, PM20D2, ZNF770, SMC5, POLR2D,
CIMIP6, HMGN3, MRPL39, GMNN, ACTR5, TMEM230, NUF2, MRPL44, FAM133B, BTG3, ACSL6, G2E3, FOXRED2, RAP2B, COPS7B, CLSTN1, PDXDC1, NUBP1, MBIP, CFL2, STX18, ZC3H15, SNRNP70, SLC25A40, OSTM1,
LYPLAL1, DBF4, PITHD1, LAMP1, HPS5, GTF2H1, RPAP3, ASNSD1, ASDURF, XKR4, PIGF, CRIPT, PYURF, PIGY, MARS2, LARP1B, HERC3, DHRS4, ZNF23, TP53RK, PRMT5, H3-3B, TRMT6, TAF5, MCM8,
SLC25A13, GADD45A, ERN1, RPLP1, RBM45, MED23, L3HYPDH, JKAMP, EFHD1, ASCC3, CITED2, NHEJ1, MTHFS, HEATR6, FOXJ3, DUSP28, ANKMY1, MMP15, CSE1L, GORASP2, UBOX5, SFT2D3, PEX3, HDDC2, FASTKD5,
ADAT2, NAPB, KANSL3, MYLIP, SF3A2, PLEKHJ1, KCNS2, SGTA, NUDT3, UTP18, TNPO1, PTP4A1, MIS18BP1, MBTD1, GLO1, COCH, TIMM21, RUNDC3A, H1-4, FOCAD, FBXO15, AP3S2, XYLB, CTNNBL1, MCM9,
H6PD, GOSR2, FITM2, CALB1, NOMO2, LACC1, CISD2, CCDC122, ABCA3, NDUFV2, GGACT, TANGO6, INTS12, GSTCD, GINS1, SGK3, TTLL4, PLAG1, NUP54, CHCHD7, BCL7C, PSMG1, PCMTD2, MAN1A1, CD302,
RBM12, PSME4, MLXIP, KANSL1, CPNE1, CCDC66, SULT6B1, CEBPZOS, CALM1, SRSF5, SERINC3, POLR2C, NCK1, KBTBD3, FAM53C, CDC25C, AASDHPPT, TTC9C, MTG1, HNRNPUL2, DDX56, TRDMT1, PLLP, NAE1, INPP1,
FEM1C, CBFA2T2, UBXN4, UBAP2L, TMX4, SNX9, GATAD2A, EIF3B, DR1, DCP1A, LTAP1, NRSN1, MTMR2, LATS1, IGFBP1, CISD1, RIF1, HM13, FBXO4, ANKRD34C, SMIM26, RALGAPA1, POFUT1, PLAGL2, FBXO33,
PPM1M, BMS1, USP40, TIGD2, SDHAF3, NUDT4, MSL2, MLLT1, ESYT3, CLN6, ATP5MC2, PLEKHG4, DDX50, ZGPAT, POGK, ARFRP1, TARS3, RPP38, LDAH, ARSG, TMEM131, TEFM, TAF7, EIF2AK3, ICE2,
DCPS, NAGK, DTX2, CTXN2, BSN, TTC7A, TEX10, SPAG4, SPAG16, SLC35A3, RTF2, MCFD2, GRIN1, GCA, DIS3L2, ANKRD36B, SGF29, DHCR24, UTP4, LRRC58, G6PC3, DERPC, CHTF8, ZDHHC21, SYN1,
HNRNPF, CDK5RAP1, FMNL3, DTNBP1, DNAJA2, TRIP4, THUMPD1, PSMD7, MOGAT1, ZNF638, UPF1, PSKH1, CSTF1, COX18, CLCN7, C1QBP, AURKA, UNC50, PEDS1-UBE2V1, PEDS1, COA5, YIPF4, TASOR, MTRNR2L6, ERRFI1,
CNPPD1, LAP3, DUS1L, SNX2, H2BC17, H2AC17, TSPAN10, TM2D3, RBBP9, NPLOC4, GNPDA2, CCNJ, WASHC2C, SMARCA4, MRPS5, FAM168B, CDC73, BNIP3, ATP5MC3, RGPD8, RGPD5, PPP1R3C, PDE7A, LRP6, GTF3C3,
GFPT1, EIF3CL, EIF3C, ZBTB4, TACO1, SNX14, SMARCD2, POLR2A, AEBP2, STARD9, PDCD2, OLA1, NXF1, MAZ, CASD1, SMPD3, SMAD2, SLX4IP, MRPL17, DCAF10, UGP2, STEAP2, SRP68, PRKAA2, CSNK2A1,
ZKSCAN8, TULP3, HBS1L, ERCC3, VPS16, PCED1A, NGDN, FAAP20, EXOSC6, ZNF84, SUN2, CDK5RAP3, BAZ1A, AKAP10, RNASEH1, PEBP1, ORC4, MBD5, IGF1R, GLS2, SNX25, COPB1, CFAP97, C17orf75, TPRKB,
STT3B, LSM6, PBLD, NOP9, MRPS35, HNRNPH3, FAAH, DHRS1, CCDC91, ZFAND5, SESN1, RNMT, RHOB, KIZ, MIMS1, THUMPD3, TBC1D13, PODXL2, CETN3, CCDC83, ALKBH2, RGPD6, PHF10, LANCL1, CPS1,
TXLNA, TENT4B, SUPT3H, CTR9, ABCB6, PSMG4, CKMT1B, RPH3A, NPRL2, CYB561D2, WDR33, SMARCAL1, POMZP3, MET, MESP2, STAT1, SP3, RWDD3, RWDD1, LONP2, ALG1, ABCC11, UNC13A, RAE1, PSMA6,
MYDGF, JPT1, HAAO, AP3S1, YARS1, WDR45B, S100PBP, PREPL, MPV17L, LOC112694756, FBXO48, CAMKMT, APLF, ANO10, ABHD5, RPL5, RIOK1, MRS2, MAP3K2, MAP1LC3B, LOC389831, GTF3C4, QTMAN, GJA10, FBXO31,
DDX31, CAGE1, AGO3, THTPA, FILIP1L, FBXL17, ZBED8, ZNF341, PSMD6, PLOD1, NCOA3, FRA10AC1, DDX19B, CDC16, C5orf63, AARS1, ZNF391, ZNF326, SUGP2, SRSF10, SLC38A2, RUNDC1, PTGES3L-AARSD1, PTGES3L, DUS2,
DDX28, ARMC6, ANKHD1-EIF4EBP3, ANKHD1, TMEM177, TMEM170B, NADK2, ELOVL3, R3HDM2, MORN2, DHX57, AMACR, RBBP6, PNN, NELFCD, MOCS2, KCNB1, UQCC6, AP1AR, ZNFX1, UGGT1, POLR3E, NCKAP1, ZYX, ZNF25,
FAABTP, SRSF1, PTPDC1, B3GAT2, RILPL1, RAB22A, MMADHC, EIF2B3, DNER, UBE2L3, TANK, SPOPL, SCAF11, RNF6, NT5C, FTCDNL1, CDKN2C, TOX4, RNF149, RAB2B, KPNA2, DCBLD2, CCDC146, TXNRD3, SDCBP,
RUBCN, RPL22, PCBP2, MTHFD1, FYTTD1, CLK1, UBE2V2, SOX6, RABGEF1, KIAA1586, EPS8, C11orf58, C6orf89, VPS29, RAD9B, P4HA1, UCKL1, RTN2, RRN3, NOCT, NAT10, LARP1, DDX42, CEP192, CCDC47,
PEX39, ARL4D, RPTOR, PTPN2, NDUFA12, MSH5, KAT7, EIF2AK1, COG6, SAAL1, PPP1R3E, MRPL21, IGHMBP2, EEA1, CLCC1, ARFGEF2, PRKRA, PJVK, SDC4, ASAH1, ABCF1, HNRNPDL, ENOPH1, ELOVL1, CHAMP1

Factor: HES4 (hes family bHLH transcription factor 4)
